heart trabecula morphogenesis (GO:0061384)
Rattus norvegicus, miEAA, GO Annotations indirect mature

microRNAs (3):
- rno-miR-30b-5p
- rno-miR-34a-3p
- rno-miR-34a-5p
